Rho GDP-dissociation inhibitor activity
Xenopus tropicalis, Gene Ontology annotations

Prevents the dissociation of GDP from the small GTPase Rho, thereby preventing GTP from binding.

Identifier: GO:0005094
Parent terms: is a GDP-dissociation inhibitor activity
Aspect: molecular function
Evidence codes: IBA biological aspect of ancestor; IEA electronic annotation

Genes annotated directly (3):
- arhgdia (Rho GDP dissociation inhibitor (GDI) alpha): enables, IEA; IBA
- arhgdib (Rho GDP dissociation inhibitor (GDI) beta): enables, IEA; IBA
- arhgdig (Rho GDP dissociation inhibitor (GDI) gamma): enables, IEA
